NHERF1 (Homo sapiens): relations recorded in curated interaction databases

NHERF1 interacts with ABCC2 (BioGRID/HPRD) [PMID 12615054, 25163515]; ABCC4 (BioGRID) [PMID 18045536, 18559527]; ACE2 (IntAct/BioGRID) [PMID 34189428, 34709727, 34835087, 888800000366]; ACO2 (BioGRID) [PMID 27684187]; ADRB2 (BIND/IntAct/BioGRID/HPRD) [PMID 9560162, 9671706, 11526121, 11882663, 12621035, 28388416]; AGR2 (BioGRID) [PMID 30575818]; AKAP10 (HPRD) [PMID 14531806]; AKT1 (BioGRID) [PMID 25492869]; AP5S1 (BioGRID) [PMID 33961781]; APPBP2 (IntAct/BioGRID) [PMID 32296183]; ARHGAP17 (IntAct/BioGRID) [PMID 11285285, 33961781]; ARL15 (BioGRID) [PMID 33961781]; ASNSD1 (BioGRID) [PMID 33961781]; ATG16L1 (BioGRID) [PMID 37689310]; ATP5F1A (BioGRID) [PMID 35831314]; ATP6V1B1 (HPRD) [PMID 10748165]; ATP6V1E1 (HPRD) [PMID 10748165]; AXL (IntAct/BioGRID) [PMID 35384245]; BAIAP2 (BioGRID) [PMID 33961781]; BCL10 (IntAct/BioGRID) [PMID 21988832]; BCL2A1 (IntAct/BioGRID) [PMID 27107012]; CAPN1 (BioGRID) [PMID 22863883]; CAPN6 (IntAct) [PMID 11285285]; CCNT1 (BioGRID) [PMID 33961781]; CD40 (BioGRID) [PMID 33961781].
NHERF1 interacts with CDCA5 (IntAct/BioGRID) [PMID 26496610]; CDH1 (BioGRID) [PMID 25468996]; CDH2 (BioGRID) [PMID 20736378]; CDK1 (BioGRID) [PMID 11533036]; CDKN1B (BioGRID) [PMID 35271311]; CDKN2A (IntAct) [PMID 34591642]; CFTR (BIND/IntAct/DIP/BioGRID/HPRD) [PMID 9613608, 9671706, 9677412, 9843494, 10852925, 12403779 and 10 more]; CKB (BioGRID) [PMID 22863883]; CLCN3 (IntAct/BioGRID/HPRD) [PMID 9843494, 12471024]; CNDP2 (BioGRID) [PMID 22863883]; CNGA2 (HPRD) [PMID 14604981]; CRABP1 (IntAct/BioGRID) [PMID 32296183]; CSE1L (BioGRID) [PMID 22863883]; CTNNB1 (BioGRID/HPRD) [PMID 12830000]; DHRS2 (BioGRID) [PMID 33961781]; DLGAP4 (IntAct/BioGRID) [PMID 32296183]; E2F1 (IntAct) [PMID 34591642]; ECHS1 (BioGRID) [PMID 22863883]; EGFR (HPRD) [PMID 16456542]; EPHA7 (IntAct/BioGRID) [PMID 35384245]; EPHB1 (BioGRID) [PMID 23118026]; ERBB2 (IntAct/BioGRID) [PMID 35384245]; EZR (IntAct/BioGRID/HPRD) [PMID 9314537, 11285285, 11684085, 15020681, 20937695, 23414517 and 4 more]; FAM20C (IntAct) [PMID 22582013]; FAM53B (BioGRID) [PMID 27173435].
NHERF1 interacts with FGFR1 (IntAct/BioGRID) [PMID 35384245]; FOXC1 (BioGRID) [PMID 33961781]; FTO (BioGRID) [PMID 22863883]; FZD4 (IntAct) [PMID 20802536]; G6PD (BioGRID) [PMID 22863883]; GDA (BioGRID) [PMID 22863883]; GIT1 (BioGRID) [PMID 33961781]; GNA11 (BioGRID) [PMID 12193606]; GNAQ (HPRD) [PMID 12193606]; GPC1 (BioGRID) [PMID 27576135]; GRK6 (HPRD) [PMID 10446210]; GRM2 (BioGRID) [PMID 28392297]; GRM3 (BioGRID) [PMID 28392297]; HEXIM1 (BioGRID) [PMID 35271311]; HSPD1 (BioGRID) [PMID 35831314]; IFITM1 (BioGRID) [PMID 34709727]; IFITM3 (BioGRID) [PMID 34709727]; INTS7 (BioGRID) [PMID 33961781]; IREB2 (BioGRID) [PMID 26344197]; KCNJ1 (BIND/BioGRID/HPRD) [PMID 14604981]; KCNK3 (IntAct) [PMID 36012204]; KCTD2 (BioGRID) [PMID 33961781]; KCTD3 (BioGRID) [PMID 33961781]; KCTD5 (BioGRID) [PMID 33961781]; LAMP1 (IntAct/BioGRID) [PMID 29568061].
NHERF1 interacts with LDHAL6B (BioGRID) [PMID 22863883]; LDHB (BioGRID) [PMID 22863883]; LHCGR (BIND/HPRD) [PMID 14507927]; LPAR2 (HPRD) [PMID 16203867]; LTK (IntAct/BioGRID) [PMID 35384245]; MAPK1 (BioGRID) [PMID 20736378]; MARCKS (BioGRID) [PMID 34079125]; MCC (IntAct/BioGRID) [PMID 19555689, 33961781]; MDH1 (BioGRID) [PMID 22939629]; MME (IntAct/BioGRID) [PMID 17342744]; MSN (BIND/IntAct/BioGRID/HPRD) [PMID 9430655, 15020681]; NANS (BioGRID) [PMID 22863883]; NEK7 (BioGRID) [PMID 35831314]; NF2 (BIND/IntAct/BioGRID/HPRD) [PMID 9430655, 15467741, 26045165]; NHERF2 (BioGRID/HPRD) [PMID 16456542, 33961781]; NOS2 (BioGRID/HPRD) [PMID 12080081]; NPEPPS (BioGRID) [PMID 22863883]; NTRK1 (BioGRID) [PMID 25921289]; OGT (BioGRID) [PMID 32994395]; OPRK1 (IntAct/BioGRID/HPRD) [PMID 12004055, 15070904]; OTULIN (BioGRID) [PMID 33961781]; P2RY1 (BIND/IntAct/BioGRID/HPRD) [PMID 9671706]; P2RY2 (IntAct) [PMID 9671706]; PABPC1 (BioGRID) [PMID 35831314]; PAG1 (IntAct/BioGRID/HPRD) [PMID 11684085, 33961781].
NHERF1 interacts with PALM2AKAP2 (BioGRID) [PMID 22939629]; PCYOX1 (BioGRID) [PMID 22939629]; PDGFRA (BioGRID/HPRD) [PMID 11046132, 11882663]; PDGFRB (IntAct/BioGRID/HPRD) [PMID 11046132, 16456542, 23397142, 24012959]; PDIA3 (BioGRID) [PMID 22863883]; PDZK1 (BioGRID) [PMID 14531806, 35831314]; PHLPP1 (IntAct/BioGRID) [PMID 21804599]; PHLPP2 (IntAct/BioGRID) [PMID 19615732, 21804599, 27880917]; PIN1 (BioGRID) [PMID 11533036]; PLCB1 (BioGRID/HPRD) [PMID 10980202, 12193606]; PLCB2 (HPRD) [PMID 10980202]; PLCB3 (IntAct/BioGRID) [PMID 11285285, 33961781]; PODXL (BioGRID) [PMID 33961781]; PODXL2 (BioGRID) [PMID 33961781]; PPME1 (BioGRID) [PMID 22939629]; PPP4R3B (BioGRID) [PMID 22863883]; PRKCA (BioGRID) [PMID 12954600]; PRKN (BioGRID) [PMID 35256949]; PRPH2 (BioGRID) [PMID 33961781]; PSMF1 (BioGRID) [PMID 33961781]; PTEN (IntAct/BioGRID/HPRD) [PMID 16456542, 21804599, 21990315, 23118026, 24012959, 26531778 and 1 more]; PTH1R (BioGRID/HPRD) [PMID 12075354]; PTPN11 (IntAct) [PMID 35384245]; PTPRQ (IntAct) [PMID 27173435]; RAB11A (BioGRID) [PMID 34079125, 37232246].
NHERF1 interacts with RAB25 (BioGRID) [PMID 37232246]; RACK1 (BioGRID) [PMID 11956211]; RDX (BIND/HPRD) [PMID 9430655, 12499563]; RHOB (BioGRID) [PMID 34079125]; RIGI (BioGRID) [PMID 32513696]; RIPOR3 (BioGRID) [PMID 33961781]; RLBP1 (HPRD) [PMID 14744877]; RNASET2 (BioGRID) [PMID 22939629]; RNF113A (BioGRID) [PMID 35819319]; RPL23 (BioGRID) [PMID 22863883]; RPS3 (BioGRID) [PMID 22939629]; RPS6KA3 (BioGRID) [PMID 22863883, 33961781]; SCN4A (BioGRID) [PMID 9677412]; SHKBP1 (BioGRID) [PMID 33961781]; SKP2 (BioGRID) [PMID 25492869]; SLC13A1 (BioGRID) [PMID 18407958]; SLC22A11 (HPRD) [PMID 16236806]; SLC22A4 (HPRD) [PMID 15553237]; SLC22A5 (HPRD) [PMID 15553237]; SLC22A9 (HPRD) [PMID 15553237]; SLC26A3 (HPRD) [PMID 12369822]; SLC26A6 (IntAct) [PMID 12444019]; SLC26A9 (IntAct) [PMID 28360110]; SLC34A1 (HPRD) [PMID 11099500]; SLC4A7 (BioGRID) [PMID 12403779].
NHERF1 interacts with SLC4A8 (BioGRID/HPRD) [PMID 12444018]; SLC9A3 (BioGRID/HPRD) [PMID 14580213]; SLCO1A2 (HPRD) [PMID 15553237]; SLCO3A1 (HPRD) [PMID 15553237]; SMAD4 (BioGRID) [PMID 31932471]; SMS (BioGRID) [PMID 22863883]; SNRNP27 (IntAct/BioGRID) [PMID 28514442]; SOSTDC1 (BioGRID) [PMID 32801337]; SRSF1 (BioGRID) [PMID 35271311]; STX7 (BioGRID) [PMID 34079125]; TACC1 (BioGRID) [PMID 22939629]; TBC1D10A (IntAct/BioGRID/HPRD) [PMID 11285285, 20937695, 33961781]; TCF3 (BioGRID) [PMID 22354994]; TGM2 (BioGRID) [PMID 22863883]; TKFC (BioGRID) [PMID 22863883]; TOMM70 (IntAct) [PMID 32353859, 32511329, 33060197]; TRIM67 (BioGRID) [PMID 36215168]; TRPC4 (HPRD) [PMID 10980202]; TRPC5 (HPRD) [PMID 10980202]; U2AF2 (BioGRID) [PMID 26641092]; UBFD1 (BioGRID) [PMID 22863883]; UQCRFS1 (BioGRID) [PMID 22939629]; UQCRFS1P1 (BioGRID) [PMID 22939629]; VAMP5 (IntAct/BioGRID) [PMID 30833792]; WDR45B (BioGRID) [PMID 33961781].
NHERF1 interacts with YAP1 (IntAct/BioGRID/HPRD) [PMID 10562288, 33961781]; YES1 (IntAct/BioGRID) [PMID 10562288]; YTHDF1 (BioGRID) [PMID 35831314]; YWHAB (BioGRID) [PMID 22863883]; YWHAQ (BioGRID) [PMID 22863883]; YWHAZ (BioGRID) [PMID 22863883]; ZBED1 (BioGRID) [PMID 33961781]; ZNF468 (IntAct/BioGRID) [PMID 21988832]; ZRANB1 (BioGRID) [PMID 35944360].
NHERF1 is in a complex with ACTN4 (CORUM) [PMID 26432781]; ADRB2 (CORUM) [PMID 12502786]; CFTR (CORUM) [PMID 12502786, 16129695]; CXCR2 (CORUM) [PMID 23544174]; EGFR (CORUM) [PMID 26531778]; EZR (CORUM) [PMID 16129695, 20237154, 22628548]; PDZK1 (CORUM) [PMID 20237154]; PLCB3 (CORUM) [PMID 23544174]; PRKCZ (CORUM) [PMID 24196963]; PTEN (CORUM) [PMID 26531778]; PTH1R (CORUM) [PMID 20656684]; SLC34A1 (CORUM) [PMID 22628548].